Organism: Homo sapiens
Source: Enrichr library ARCHS4 IDG Coexp
Set type: genes whose expression correlates most with the named gene across public RNA-seq samples
Resource: http://amp.pharm.mssm.edu/archs4

Genes (299):
AAK1, ABCA9, ABCC9, ACOT11, ADAM22, ADAM32, ADAMTSL3, ADCY5, AGO3, AKAP11, AKAP5, AKR1B15, AL023806.1, ALDOC, ANK3, ANKRD36, AOPEP, AP000769.1, ARAP2, ARHGAP26, ARHGAP32, ARHGAP5, ARHGEF12, ARID1B, ARPP19,
ARPP21, ASB3, ASH1L, ASTN2, ATP10B, ATP2B1, ATP8A1, ATP9A, ATP9B, ATRNL1, ATXN3, B4GALNT2, BDP1, BIRC6, BLOC1S6, BLTP1, BMPR2, BRAF, BRWD1, BTBD8, C2orf81, C4orf36, C4orf50, CA8, CACNA1E,
CACNB4, CALB1, CAMK4, CAMSAP2, CCDC122, CCDC125, CCDC144A, CDKL5, CDR1, CEP350, CFAP54, CFAP69, CFLAR, CIT, CLMN, CLN5, CNKSR3, CNTN3, CPLANE1, CYB5R4, CYP46A1, CYSLTR1, DDHD1, DGKB, DGKE,
DGKI, DLG2, DMXL1, DNAJC10, DOCK4, DOCK7, DOCK9, DPY19L2P2, DRD1, DST, ELK4, EPHA6, ERVW-1, FAM228B, FAM241A, FAT3, FBXO15, FRK, FRMPD4, FRRS1L, FRYL, FSIP2, FTO, FUT9, GABRA1,
GABRA4, GABRG1, GNAL, GNG13, GNG7, GOLGA2P5, GPATCH2L, GPR155, GPR158, GPR52, GPR63, GPR88, GRID2, GRIN2B, GRM1, GRM5, GUCY1A2, GXYLT1P3, HECTD4, HECW2, HELB, HERC1, HLA-DQA1, HOOK3, HPCA,
HSPA4L, HTN1, HTR4, HTR5A, HUWE1, HYDIN2, INTU, ITPR1, KCNA1, KCNA4, KCNAB1, KCNB1, KCNIP4, KCNMA1, KCTD8, KIAA1328, KIAA1671, KMT2C, KSR2, KYNU, L2HGDH, LNPEP, LONRF2, LPP, LRBA,
LRP2BP, LRRC7, MACF1, MBD5, MCF2L2, MDM4, MGA, MIPOL1, MORC4, MPV17L, MRTFB, MTRFR, MTRNR2L1, MYCBP2, MYLK3, MYO5A, MYO9A, N4BP2L2, NEDD4, NFAT5, NOPCHAP1, NR2C2, NTRK3, ODF2L, OLA1P3,
OMG, OPHN1, ORC4, PARP15, PATJ, PCDHA4, PCLO, PCNX1, PCP2, PCP4, PDE10A, PDE1B, PDE7B, PDZD2, PEAK1, PEX26, PHC3, PLCB1, PLEKHA1, PLPPR4, POLR2J3, PPP1R1B, PREX2, PSD3, PTPN5,
PTPRM, PTPRR, PURA, PUS7L, PVALB, RABGAP1L, RALGAPA1, RANBP3L, RAPGEF5, RASAL2, RASEF, REPS2, REV3L, RGS7BP, RGS8, RLIM, RNF115, ROCK2, RORA, RP11-124L9.2, RP11-307A17.2, RPAP2, RPS6KA5, RYR2, RYR3,
SACS, SCN8A, SECISBP2L, SFT2D2, SHISA9, SIPA1L1, SLC1A2, SLC1A6, SLC24A2, SLC35E3, SLC5A3, SLC8A1, SLC9A7, SLMAP, SMAD2, SMG1, SMG1P1, SMG1P3, SMG1P5, SPATA6L, SPTBN1, ST8SIA3, STARD9, STK33, STRIP2,
STXBP5L, SULT1B1, SV2C, SYNDIG1L, SYNE1, SZT2, TANC2, TAOK1, TAS2R30, TFPI, TIGD1, TJP1, TMEM106B, TMEM182, TMEM212, TMOD2, TOGARAM2, TRIO, TRPC3, TRPM7, TTC7B, UBR3, UBR5, UNC80, USP34,
VPS13A, VPS13B, VPS13C, VPS13D, WDFY3, WDPCP, WDR17, WTIP, XIAP, ZBED6, ZBTB20, ZBTB37, ZC3H11D, ZDBF2, ZFHX3, ZNF280D, ZNF37A, ZNF37BP, ZNF445, ZNF471, ZNF483, ZNF562, ZNF91, ZSCAN31

Gene list: DGKH IDG kinase ARCHS4 coexpression
